USP43 (Homo sapiens): relations recorded in curated interaction databases

USP43 interacts with ATG4A (IntAct/BioGRID) [PMID 26496610]; CDH1 (BioGRID) [PMID 25468996]; CDK5RAP2 (IntAct/BioGRID) [PMID 26496610]; CEP57 (IntAct/BioGRID) [PMID 26496610]; CHD4 (BioGRID) [PMID 30135474]; CSNK2B (IntAct/BioGRID) [PMID 26496610]; CTNNB1 (BioGRID) [PMID 30323974]; DDX11 (IntAct/BioGRID) [PMID 26496610]; FN3KRP (IntAct/BioGRID) [PMID 19615732]; FTSJ1 (IntAct/BioGRID) [PMID 26496610]; H2BC3 (BioGRID) [PMID 30135474]; HAUS5 (IntAct/BioGRID) [PMID 26496610]; HDAC1 (BioGRID) [PMID 30135474]; HDAC2 (BioGRID) [PMID 30135474]; HRAS (BioGRID) [PMID 30639242]; HSPA1A (BioGRID) [PMID 30135474]; HSPA1B (BioGRID) [PMID 30135474]; HSPA7 (BioGRID) [PMID 30135474]; HSPA8 (BioGRID) [PMID 30135474]; INTS1 (BioGRID) [PMID 26496610]; LCOR (IntAct/BioGRID) [PMID 26496610]; MAGI3 (IntAct/BioGRID) [PMID 19615732]; MAPT (IntAct/BioGRID) [PMID 26496610]; MARCHF5 (BioGRID) [PMID 34964862]; MBD3 (BioGRID) [PMID 30135474].
USP43 interacts with MRPS12 (IntAct/BioGRID) [PMID 26496610]; MTA3 (BioGRID) [PMID 30135474]; NCOA4 (IntAct/BioGRID) [PMID 26496610]; NHS (IntAct/BioGRID) [PMID 26496610]; PDCD2 (IntAct/BioGRID) [PMID 19615732]; POLD1 (IntAct/BioGRID) [PMID 26496610]; PSMA2 (IntAct/BioGRID) [PMID 26496610]; PSME3 (IntAct/BioGRID) [PMID 19615732]; RBBP4 (BioGRID) [PMID 30135474]; RBBP7 (BioGRID) [PMID 30135474]; RFFL (BioGRID) [PMID 30659120]; SFN (IntAct) [PMID 15778465]; SNAI1 (BioGRID) [PMID 31911859]; SSR3 (IntAct/BioGRID) [PMID 26496610]; STX10 (IntAct/BioGRID) [PMID 26496610]; TMEM165 (IntAct/BioGRID) [PMID 26496610]; TRIM56 (IntAct/BioGRID) [PMID 26496610]; TRMT6 (IntAct/BioGRID) [PMID 26496610]; TXNL4A (IntAct/BioGRID) [PMID 26496610]; USP1 (IntAct/BioGRID) [PMID 26496610]; VPS35 (IntAct/BioGRID) [PMID 19615732]; WDR3 (IntAct/BioGRID) [PMID 19615732]; YWHAB (IntAct/BioGRID) [PMID 19615732, 28514442, 30135474, 33961781, 36931259]; YWHAE (IntAct/BioGRID) [PMID 19615732, 30135474, 36931259]; YWHAG (IntAct/BioGRID) [PMID 28514442, 33961781, 36931259].
USP43 interacts with YWHAH (IntAct/BioGRID) [PMID 19615732, 28514442, 33961781, 36931259]; YWHAQ (IntAct/BioGRID) [PMID 36931259]; YWHAZ (IntAct/BioGRID) [PMID 36931259]; ZEB1 (BioGRID) [PMID 33391437].